# TOP1MT

Organism: Homo sapiens
Source: Harmonizome dataset Pathway Commons Protein-Protein Interactions
Set type: interacting protein
Association: protein-protein associations from low-throughput or high-throughput protein-protein interaction data
Measurement: association by data aggregation

topoisomerase (DNA) I, mitochondrial. This gene encodes a mitochondrial DNA topoisomerase that plays a role in the modification of DNA topology. The encoded protein is a type IB topoisomerase and catalyzes the transient breaking and rejoining of DNA to relieve tension and DNA supercoiling generated in the mitochondrial genome during replication and transcription. Alternatively spliced transcript variants encoding multiple isoforms have been observed for this gene. [provided by RefSeq, May 2012] (NCBI Entrez Gene Database, 116447)

Genes (4):
- FSHR (follicle stimulating hormone receptor)
- NRF1 (nuclear respiratory factor 1)
- SUMO1 (small ubiquitin like modifier 1)
- UBC (ubiquitin C)

Link: http://www.ncbi.nlm.nih.gov/gene/116447
